# fructokinase activity

Organism: Gallus gallus
Source: Gene Ontology annotations
Aspect: molecular function
Evidence codes: IBA biological aspect of ancestor

Catalysis of the reaction: ATP + D-fructose = ADP + D-fructose 6-phosphate.

Genes annotated directly (3):
- GCK (glucokinase): enables, IBA
- HK2 (hexokinase 2): enables, IBA
- HK3 (hexokinase 3 (white cell)): enables, IBA

Identifier: GO:0008865
Parent terms: is a hexokinase activity
